erbb3a
Danio rerio, FishEnrichr library GO Biological Process 2018

Set type: genes annotated to a Gene Ontology biological process

Genes (20):
egfra, fgfr2, tie1, kdr, ntrk1, met, kitb, fgfr4, erbb4a, fgfr3, kita, ek1, csf1rb, csf1ra, mst1ra, hhip, dnajb6b, erbb4b, ephb3a, mst1rb
